double-strand break repair via synthesis-dependent strand annealing
Rattus norvegicus, Gene Ontology annotations

SDSA is a major mechanism of double-strand break repair in mitosis which allows for the error-free repair of a double-strand break without the exchange of adjacent sequences. The broken DNA searches for and base pairs with a homologous region in an intact chromosome. DNA synthesis initiates from the 3' end of the invading DNA strand, using the intact chromosome as the template. Newly synthesized DNA is then displaced from the template and anneal with its complement on the other side of the double-strand break.

Identifier: GO:0045003
Parent terms: is a double-strand break repair via homologous recombination
Child terms with annotated genes: DNA recombinase assembly (8)
Aspect: biological process
Evidence codes: IBA biological aspect of ancestor; IEA electronic annotation; ISO sequence orthology

Genes annotated directly (3):
- Fancm (FA complementation group M): involved in, IBA
- Xrcc3 (X-ray repair cross complementing 3): involved in, IBA
- Helq (helicase, POLQ-like): involved in, IBA; IEA; ISO

Further genes annotated to more specific terms (8):
- Brca2 (BRCA2, DNA repair associated)
- Zswim7 (zinc finger, SWIM-type containing 7)
- Spidr (scaffold protein involved in DNA repair)
- Rad52 (RAD52 DNA repair protein)
- Rad51c (RAD51 paralog C)
- Mcmdc2 (minichromosome maintenance domain containing 2)
- Dmc1 (DNA meiotic recombinase 1)
- Swsap1 (SWIM-type zinc finger 7 associated protein 1)
